# synaptonemal complex organization (GO:0070193)

Organism: Caenorhabditis elegans
Source: WormEnrichr library GO Biological Process GeneRIF Predicted zscore
Set type: genes predicted for the term from their co-expression with genes already linked to it

Genes (200):
gex-5 oma-2 wdr-4 spsb-2 dhs-1 F54D10.7 puf-11 wago-1 C04B4.2 puf-5 deps-1 metl-17 rad-51 Y52E8A.2 ZK616.5 C16C10.1 fsn-1 C08F8.3 mip-1 prom-1 zhp-4 lsl-1 asps-1 F02E8.4 C06A5.8
F35C11.5 C05C10.5 hrde-2 ulp-5 C01G8.1 Y110A7A.15 har-2 chl-1 inx-14 C42C1.8 memi-1 ucp-4 acl-3 W02D9.4 Y18D10A.11 F07H5.10 R04D3.3 pgm-3 fbxa-206 szy-4 hil-4 R07B7.2 K04F10.3 cec-10 rpt-1
ZK287.7 C13G5.2 T21B10.4 cyk-7 nxf-2 ima-2 oops-1 Y54G2A.12 C16C8.4 air-1 zif-1 F26A1.1 C27D9.1 pgl-2 F56C9.3 R119.1 memi-2 cpb-3 gyg-2 rpn-9 cpna-3 zipt-7.1 skr-17 ZK973.1 F18A1.7
C50E3.5 T09B9.1 C16C8.12 hxk-1 rmh-1 syp-5 Y66D12A.16 ZC53.1 T13F2.6 gei-14 gna-2 C55B7.11 C29A12.1 marc-3 C48B4.11 fbxa-215 ari-1.4 fem-3 ran-3 mex-5 cdc-48.1 sun-1 puf-7 cyb-2.1 K09E3.7
pzf-1 klc-1 mex-6 tbx-36 puf-6 H31G24.3 cyb-2.2 eco-1 rad-54.L dhhc-6 R74.8 hop-1 nse-1 usip-1 W05F2.6 apc-10 nfx-1 bath-30 zyg-11 daz-1 meg-4 mjl-1 tdc-1 gld-3 rev-3
W06B4.1 ptr-2 W03C9.2 swah-1 pos-1 ooc-3 nish-1 erl-1 D2023.6 tbp-1 inx-22 Y73B6BL.23 Y47G6A.25 dvc-1 spn-4 egg-3 R02F2.4 abi-1 wee-1.3 mina-1 H04D03.2 hpo-40 W05F2.3 mre-11 F59A3.12
him-3 lotr-1 K08F4.3 xnd-1 glp-1 asfl-1 mip-2 ima-1 atx-3 F48A11.4 gras-1 daf-18 T01C3.3 ent-5 him-5 B0035.3 cey-3 trcs-1 pdp-1 F22E5.17 snpc-1.2 T12G3.6 tcab-1 such-1 B0261.7
ztf-1 T22D1.5 pid-3 C28C12.12 C47E12.2 rbg-3 rde-3 T12C9.7 F30F8.1 F56D1.1 syp-4 gldi-5 K07A1.17 C48B4.9 cdc-25.1 T24D1.2 Y110A2AR.1 srdf-3 Y49F6C.8 ogr-2 hil-5 gphr-1 hmg-3 F55A11.7 Y54G9A.5
